Organism: Homo sapiens
Source: Harmonizome dataset ClinVar Gene-Phenotype Associations
Set type: phenotype
Association: gene-phenotype associations by crowd-sourced curation
Measurement: genetic association by literature curation

Genes (11):
HNF4A, HNF1B, MAPK8IP1, PAX4, INSR, SLC2A2, GCGR, NEUROD1, IRS1, GPD2, AKT2

Set: Diabetes mellitus type 2
Link: http://www.omim.org/entry/125853
